RASopathy
Xenopus laevis, Alliance of Genome Resources disease annotations

A syndrome that has material basis in mutations in genes that alter the Ras subfamily and mitogen-activated protein kinases that control signal transduction.

Identifier: DOID:0080690
Synonyms: RAS/mitogen-activated protein kinase syndrome; RASopathies
Parent terms: is a syndrome
Child terms with annotated genes: Costello syndrome (1); cardiofaciocutaneous syndrome (6); Watson syndrome (2); Legius syndrome (2); Noonan syndrome-like disorder with loose anagen hair (4); neurofibromatosis-Noonan syndrome (2); Noonan syndrome with multiple lentigines (6); schwannomatosis (8); Noonan syndrome (33); neurofibromatosis (11)
Evidence codes: IEA electronic annotation

Associated genes (3):
- mapk1.S (mitogen-activated protein kinase 1 S homeolog): implicated via orthology, IEA based on MAPK1 (Hsa)
- rit1.L (Ras-like without CAAX 1 L homeolog): implicated via orthology, IEA based on RIT1 (Hsa)
- mapk1.L (mitogen-activated protein kinase 1 L homeolog): implicated via orthology, IEA based on MAPK1 (Hsa)

Further genes annotated to more specific terms (42):
- bglap.S (bone gamma-carboxyglutamate protein S homeolog)
- braf.L (B-Raf proto-oncogene, serine/threonine kinase L homeolog)
- braf.S (B-Raf proto-oncogene, serine/threonine kinase S homeolog)
- hras.L (HRas proto-oncogene, GTPase L homeolog)
- igf1.L (insulin like growth factor 1 L homeolog)
- igf1.S (insulin like growth factor 1 S homeolog)
- igfals.L (insulin like growth factor binding protein acid labile subunit L homeolog)
- krasl.L (KRAS proto-oncogene, GTPase like L homeolog)
- krasl.S (KRAS proto-oncogene, GTPase like S homeolog)
- lztr1.L (leucine zipper like post translational regulator 1 L homeolog)
- lztr1.S (leucine zipper like post translational regulator 1 S homeolog)
- map2k1.L (mitogen-activated protein kinase kinase 1 L homeolog)
- map2k1.S (mitogen-activated protein kinase kinase 1 S homeolog)
- mras.L (muscle RAS oncogene homolog L homeolog)
- mras.S (muscle RAS oncogene homolog S homeolog)
- nf1.L (neurofibromin 1 L homeolog)
- nf1.S (neurofibromin 1 S homeolog)
- nf2.L (NF2, moesin-ezrin-radixin like (MERLIN) tumor suppressor L homeolog)
- nf2.S (NF2, moesin-ezrin-radixin like (MERLIN) tumor suppressor S homeolog)
- nras.L (neuroblastoma RAS viral (v-ras) oncogene homolog L homeolog)
- plat.L (plasminogen activator, tissue L homeolog)
- ppp1cb.L (protein phosphatase 1, catalytic subunit, beta isozyme L homeolog)
- ppp1cb.S (protein phosphatase 1, catalytic subunit, beta isozyme S homeolog)
- raf1.L (Raf-1 proto-oncogene, serine/threonine kinase L homeolog)
- raf1.S (Raf-1 proto-oncogene, serine/threonine kinase S homeolog)
- rasa2.L (RAS p21 protein activator 2 L homeolog)
- serpine1.L (serpin peptidase inhibitor, clade E (nexin, plasminogen activator inhibitor type 1), member 1 L homeolog)
- serpine1.S (serpin peptidase inhibitor, clade E (nexin, plasminogen activator inhibitor type 1), member 1 S homeolog)
- shoc2.L (SHOC2 leucine-rich repeat scaffold protein L homeolog)
- shoc2.S (SHOC2 leucine-rich repeat scaffold protein S homeolog)
- smarcb1.L (SWI/SNF related BAF chromatin remodeling complex subunit B1 L homeolog)
- smarcb1.S (SWI/SNF related BAF chromatin remodeling complex subunit B1 S homeolog)
- sos1.L (SOS Ras/Rac guanine nucleotide exchange factor 1 L homeolog)
- sos1.S (SOS Ras/Rac guanine nucleotide exchange factor 1 S homeolog)
- sos2.L (SOS Ras/Rho guanine nucleotide exchange factor 2 L homeolog)
- sos2.S (SOS Ras/Rho guanine nucleotide exchange factor 2 S homeolog)
- spred1.L (sprouty related, EVH1 domain containing 1 L homeolog)
- spred1.S (sprouty related, EVH1 domain containing 1 S homeolog)
- spred2.L (sprouty related, EVH1 domain containing 2 L homeolog)
- spred2.S (sprouty related, EVH1 domain containing 2 S homeolog)
- vegfa.L (vascular endothelial growth factor A L homeolog)
- vegfa.S (vascular endothelial growth factor A S homeolog)
